Organism: Homo sapiens
Source: MSigDB 2026.2.Hs, KEGG legacy pathways

Members (10):
- CSAD (cysteine sulfinic acid decarboxylase)
- GGT1 (gamma-glutamyltransferase 1)
- GGT7 (gamma-glutamyltransferase 7)
- CDO1 (cysteine dioxygenase type 1)
- GGT5 (gamma-glutamyltransferase 5)
- GGT6 (gamma-glutamyltransferase 6)
- GAD2 (glutamate decarboxylase 2)
- ADO (2-aminoethanethiol dioxygenase)
- GAD1 (glutamate decarboxylase 1)
- BAAT (bile acid-CoA:amino acid N-acyltransferase)

Set: KEGG_TAURINE_AND_HYPOTAURINE_METABOLISM
Taurine and hypotaurine metabolism
Exact source: hsa00430
